# PMC10011881-ccr-22-2270 Supplementary Tables S1-14 suppts1-14.xlsx-Table S8-Table S8 Comparison Of Co-Occurring Alterations In multi-PIK3CA And single-PIK3CA Mutant Tumors PIK3CA

Organism: Homo sapiens
Source: Enrichr library Rummagene kinases
Set type: gene sets mined from supplementary tables of open-access papers
Resource: https://rummagene.com/

Genes (547):
ABL1, ABL2, ABRAXAS1, ACTB, ACVR1B, ADGRA2, AKT1, AKT2, AKT3, ALK, ALOX12B, AMER1, APC, APCDD1, AR, ARAF, ARFRP1, ARHGAP26, ARID1A, ARID1B, ARID2, ASXL1, ATM, ATR, ATRX,
AURKA, AURKB, AXIN1, AXL, B2M, BACH1, BAP1, BARD1, BCL10, BCL11B, BCL2, BCL2A1, BCL2L1, BCL2L2, BCL6, BCL7A, BCOR, BCORL1, BCR, BIRC3, BLM, BMPR1A, BORCS8-MEF2B, BRAF, BRCA1,
BRCA2, BRD4, BRIP1, BRSK1, BTG1, BTG2, BTK, CAD, CALR, CARD11, CASP8, CBFB, CBL, CCN6, CCND1, CCND2, CCND3, CCNE1, CCT6B, CD22, CD274, CD36, CD70, CD74, CD79A,
CD79B, CDC50A, CDC73, CDH1, CDH2, CDH20, CDH5, CDK12, CDK4, CDK6, CDK8, CDKN1A, CDKN1B, CDKN2A, CDKN2B, CDKN2C, CEBPA, CHD2, CHD4, CHEK1, CHEK2, CHUK, CIC, CIITA, CILK1,
CKS1B, CPS1, CRBN, CREBBP, CRKL, CRLF2, CSF1R, CSF3R, CTCF, CTNNA1, CTNNB1, CUL3, CUL4A, CUL4B, CUX1, CXCR4, CYLD, CYP17A1, DAXX, DDR1, DDR2, DDX3X, DICER1, DIS3, DNM2,
DNMT3A, DOT1L, DTX1, DUSP9, EBF1, ECT2L, EED, EGFR, ELP2, EMSY, EP300, EPHA3, EPHA5, EPHA6, EPHA7, EPHB1, EPHB4, EPHB6, EPOR, ERBB2, ERBB3, ERBB4, ERCC4, ERG, ERRFI1,
ESR1, ETS1, ETV1, ETV4, ETV5, ETV6, EWSR1, EZH2, FAF1, FANCA, FANCC, FANCD2, FANCE, FANCF, FANCG, FANCI, FANCL, FANCM, FAS, FAT1, FAT3, FBXO11, FBXO31, FBXW7, FGF10,
FGF12, FGF14, FGF19, FGF23, FGF3, FGF4, FGF6, FGF7, FGFR1, FGFR2, FGFR3, FGFR4, FH, FHIT, FLCN, FLT1, FLT3, FLT4, FOXL2, FOXO1, FOXO3, FOXP1, FRS2, FUBP1, GABRA6,
GADD45B, GALNT12, GATA1, GATA2, GATA3, GATA4, GATA6, GEN1, GID4, GLI1, GNA11, GNA12, GNA13, GNAQ, GNAS, GON4L, GREM1, GRIN2A, GRM3, GSK3B, GTSE1, H1-2, H1-3, H1-4, H2AC4,
H2AC8, H2BC11, H2BC13, H3-3A, H3-5, H3C13, H3C14, H3C15, HDAC1, HDAC4, HDAC7, HGF, HNF1A, HOXB13, HRAS, HSD3B1, HSD3B2, HSP90AA1, HSP90AA4P, ID3, IDH1, IDH2, IGF1, IGF1R, IGF2,
IGF2R, IKBKE, IKZF1, IKZF2, IKZF3, IL7R, INHBA, INPP4B, INPP5D, INSR, IRF1, IRF2, IRF4, IRF8, IRS2, JAK1, JAK2, JAK3, JARID2, JUN, KAT6A, KDM2B, KDM4C, KDM5A, KDM5C,
KDM6A, KDR, KEAP1, KEL, KIT, KLHL6, KMT2A, KMT2C, KMT2D, KRAS, LEF1, LMO1, LRP1B, LRP6, LRRK2, LTK, LYN, LZTR1, MAF, MAGED1, MAGI2, MALT1, MAP2K1, MAP2K2, MAP2K4,
MAP3K1, MAP3K13, MAP3K14, MAP3K6, MAP3K7, MAPK1, MCL1, MDM2, MDM4, MED12, MEF2B, MEF2C, MEN1, MERTK, MET, MIB1, MITF, MKI67, MKNK1, MKNK2, MLH1, MPL, MRE11, MSH2, MSH3,
MSH6, MST1R, MTAP, MTOR, MUTYH, MYB, MYCL, MYCLP1, MYCN, MYD88, MYO18A, NBN, NCOR1, NCOR2, NCSTN, NF1, NF2, NFE2L2, NFKBIA, NKX2-1, NOD1, NOTCH1, NOTCH2, NOTCH3, NOTCH4,
NPM1, NRAS, NSD1, NSD2, NSD3, NT5C2, NTRK1, NTRK2, NTRK3, NUDT1, NUP93, NUP98, NUTM1, PAK3, PAK5, PALB2, PARP1, PARP2, PARP3, PARP4, PASK, PAX5, PBRM1, PC, PCBP1,
PCLO, PDCD1, PDCD11, PDCD1LG2, PDGFRA, PDGFRB, PDK1, PHF6, PHLPP2, PIK3C2B, PIK3C2G, PIK3C3, PIK3CB, PIK3CG, PIK3R1, PIK3R2, PIM1, PLCG2, PMS2, PNRC1, POLD1, POLE, POT1, PPARG, PPP2R1A,
PPP2R2A, PRDM1, PREX2, PRKAR1A, PRKCI, PRKDC, PRKN, PRSS1, PRSS2, PRSS3, PRSS3P2, PRSS8, PTCH1, PTCH2, PTEN, PTPN11, PTPN2, PTPN6, PTPRD, PTPRO, QKI, RAC1, RAD21, RAD50, RAD51,
RAD51B, RAD51C, RAD51D, RAD52, RAD54L, RAF1, RANBP2, RARA, RASGEF1A, RB1, RBM10, REL, RELN, RET, RHOA, RICTOR, RNF43, ROS1, RPA1, RPL11, RPL13, RPTOR, RSPO2, RUNX1, RUNX1T1,
S1PR2, SDC4, SDHA, SDHB, SDHC, SDHD, SETBP1, SETD2, SF3B1, SGK1, SH2B3, SLIT2, SMAD2, SMAD3, SMAD4, SMARCA1, SMARCA4, SMARCB1, SMARCD1, SMC1A, SMC3, SMO, SNCAIP, SOCS1, SOCS2,
SOCS3, SOX10, SOX2, SOX9, SPEN, SPOP, SPTA1, SRC, SRSF2, STAG2, STAT3, STAT4, STAT5A, STAT5B, STAT6, STK11, SUFU, SUZ12, SYK, TAF1, TAF1L, TBL1XR1, TBX3, TCF3, TCL1A,
TEK, TENT5C, TERT, TET2, TGFBR2, TIPARP, TLL2, TMPRSS2, TNF, TNFAIP3, TNFRSF11A, TNFRSF14, TNFRSF17, TNKS, TNKS2, TOP1, TOP2A, TP53, TP53BP1, TP63, TRAF2, TRAF3, TRAF5, TRRAP, TSC1,
TSC2, TSHR, TUSC3, TYK2, TYRO3, U2AF1, U2AF2, VEGFA, VHL, WDR90, WT1, XPO1, XRCC2, XRCC3, YY1AP1, ZBTB2, ZMYM3, ZNF217, ZNF703, ZNRF3, ZRSR2, ZRSR2P1

Study: PMC10011881
